# sperm DNA condensation

Organism: Canis lupus familiaris
Source: Gene Ontology annotations
Aspect: biological process
Evidence codes: IEA electronic annotation; ISS sequence or structural similarity

The progressive compaction of the spermatid chromatin so that it reaches a level of condensation that is not compatible with nuclear activities such as transcription or DNA replication.

Genes annotated directly (1):
- TNP2 (transition protein 2): involved in, IEA; ISS

Genes annotated directly: involved in, IEA (5):
A0A8I3NQQ8 BRDT CCER1 CHD5 TSSK6

Identifier: GO:0035092
Synonyms: sperm chromatin condensation
Parent terms: is a chromatin organization; part of spermatid nucleus differentiation
